# upper leg rest of mesenchyme

Organism: Mus musculus
Source: Alliance of Genome Resources curated wild-type expression
Aspect: anatomical structure

Genes expressed here (21):
- Adam12 (ADAM metallopeptidase domain 12): (TS23, RNA in situ) PMID:21267068
- Cxcl12 (C-X-C motif chemokine ligand 12): (TS23, RNA in situ) PMID:21267068
- Dll1 (delta like canonical Notch ligand 1): (TS23, RNA in situ) PMID:21267068
- Ebf3 (early B cell factor 3): (TS23, RNA in situ) PMID:21267068
- Fat1 (FAT atypical cadherin 1): (TS23, RNA in situ) PMID:21267068
- Foxp2 (forkhead box P2): (TS23, RNA in situ) PMID:21267068
- Fry (FRY microtubule binding protein): (TS23, RNA in situ) PMID:21267068
- Htra1 (HtrA serine peptidase 1): (TS23, RNA in situ) PMID:21267068
- Klf4 (Kruppel-like transcription factor 4 (gut)): (TS23, RNA in situ) PMID:21267068
- Krtap13-20 (keratin associated protein 13-20): (TS23, RNA in situ) PMID:21267068
- Lpl (lipoprotein lipase): (TS23, RNA in situ) PMID:21267068
- Man1a (mannosidase 1, alpha): (TS23, RNA in situ) PMID:21267068
- Mospd1 (motile sperm domain containing 1): (TS23, RNA in situ) PMID:21267068
- Myh3 (myosin, heavy polypeptide 3, skeletal muscle, embryonic): (TS23, RNA in situ) PMID:21267068
- Myh7b (myosin, heavy chain 7B, cardiac muscle, beta): (TS23, RNA in situ) PMID:21267068
- Olfml2b (olfactomedin-like 2B): (TS23, RNA in situ) PMID:21267068
- Pacs2 (phosphofurin acidic cluster sorting protein 2): (TS23, RNA in situ) PMID:21267068
- Rps6kl1 (ribosomal protein S6 kinase-like 1): (TS23, RNA in situ) PMID:21267068
- Smc3 (structural maintenance of chromosomes 3): (TS23, RNA in situ) PMID:21267068
- Tmtc2 (transmembrane and tetratricopeptide repeat containing 2): (TS23, RNA in situ) PMID:21267068
- Zfp879 (zinc finger protein 879): (TS23, RNA in situ) PMID:21267068

Identifier: EMAPA:18437
Parent terms: part of upper leg mesenchyme
